# THAP4 (THAP domain containing 4)

Organism: Homo sapiens
Source: ChEA3 tissue library, skin
Content: genes co-expressed with the factor in samples of this tissue

Co-expressed genes (300):
ADRM1 SLC25A1 MRPL4 COPE SGTA INTS5 SIGMAR1 TUFM POLR2E MRPS34 MLF2 MRPL12 PPP4C SLC25A6 HSF1 PPP1R14B MRPL37 POLDIP2 CDK16 TRAF7 AAMP STUB1 TAF6 FKBP8 FPGS
WDR18 NELFB CCDC124 ZNF787 SLC25A39 ZNF205 RNF126 SHMT2 SNAPC2 GET3 ZMYND19 TTLL12 RPL29 LMAN2 TWF2 BAX TMUB1 PFN1 MAF1 KLF16 HOMER3 SENP3 STRN4 ZBTB45 IMPDH1
AHCY RNF167 MRPS26 RAB1B ATAD3A LSM4 TSEN34 SLC52A2 RP11-343C2.11 LYPLA2 B4GALT2 ELK1 MRPS2 AP2S1 DOHH RPS19BP1 YIF1A MAP2K2 MIF CSNK1G2 TMEM256-PLSCR3 BAD NSMF PPP2R1A RALY
MVB12A NCLN EIF3G SNRPA TPD52L2 TBL3 PGLS GPX1 ZNF777 UBE2M RAD23A PPP5C GNB2 UBTD1 TRABD UBE2J2 IRAK1 POLD2 PEX14 SSNA1 OAZ1 CYC1 YKT6 THOP1 SHARPIN
RPS2P5 PRMT1 EIF4EBP1 PYCR1 PTPA BTBD2 PTGES2 GFER R3HDM4 PPP1CA MZT2B ENDOG PPAN NFKBIL1 SLC33A2 MRPL38 DVL1 PIK3R2 URM1 GSK3A PES1 CHMP1A RPS6KA4 DDX54 TRIP6
CTU2 GTPBP6 CDC34 ADISSP TSSC4 SLC75A1 MDH2 PRKAR1B AP1S1 TKT LRRC73 FAU KCTD17 MPDU1 ARL6IP4 GPS1 BCL2L1 ARFIP2 PPDPF ZDHHC12 ARF5 ENTPD6 SCAND1 IKBKG FSCN1
SNRPB STK11 RPUSD1 PDAP1 ZNF524 DGKZ APH1A ATP13A2 EMD ALDOA ZNF653 MRPL41 PHB1 TSR3 UBXN1 HDAC3 PRELID1 SMARCB1 TMEM129 TMEM250 TSPAN17 VPS4A PRDX5 ISOC2 HSPBP1
ARHGDIA GUK1 SLC39A3 MRPL28 MVD MAP7D1 APEH TRAPPC1 TMED9 PACSIN3 FAM174C RUVBL2 PPP1R35 YDJC PEX10 METTL26 ZFPL1 MPG ATG4B MVK BAK1 GRWD1 TOMM40 DPP3 RBM42
CHLSN SCAF1 TIMM44 XAB2 GTF2F1 NUBP2 MRPS12 ACOT7 E2F4 SHKBP1 NDUFB10 G6PD MID1IP1 TMEM115 ENTR1 PGAM1 MLST8 TNIP2 RPL8 SZRD1 TAX1BP3 SLC2A4RG TRMT1 SF3A2 LONP1
RGS19 SRM INO80E TNFRSF12A ETV4 GTF2H4 ARF1 CLPP SLC25A22 NPM3 ATF4 ABCB8 RABL6 MAZ CCDC61 C1orf122 DDX49 DDRGK1 TMEM141 DRAP1 MCAT PLCD3 TMEM184B SDF2L1 CDC37
ARAF EIF5A TMEM102 RNPEP EIF3F TLE5 NME2 CAPN1 RCC1L KEAP1 TRMT61A ARL2 SURF4 STX10 EVI5L REXO4 SNX17 SHISA5 NME4 ARRDC1 AXIN1 TADA3 UQCRFS1 CDIP1 TSSK6
GIPC1 RPLP0 LRFN4 CARM1 PSMD13 STX5 MYDGF ECI1 RTN4R CCDC86 BSG TIMM13 NOC4L SERINC2 KATNB1 ARMC6 RP11-80H5.5 SND1 SUMO3 PFDN6 CAPNS1 FZR1 MCRS1 ZNF598 SLC38A5
